# negative regulation of RNA catabolic process

Organism: Drosophila melanogaster
Source: Gene Ontology annotations
Aspect: biological process
Evidence codes: IBA biological aspect of ancestor

Any process that stops, prevents or reduces the frequency, rate or extent of RNA catabolic process.

Genes annotated directly (1):
- CG5877 (uncharacterized protein): involved in, IBA

Further genes annotated to more specific terms (14):
- Imp (IGF-II mRNA-binding protein)
- larp (La related protein)
- mbf1 (multiprotein bridging factor 1)
- MTPAP (mitochondrial poly(A) polymerase)
- lin-28 (lin-28)
- CG42458 (uncharacterized protein)
- CG10341 (uncharacterized protein)
- bsf (bicoid stability factor)
- bol (boule)
- Unr (Upstream of N-ras)
- Syp (Syncrip)
- SLIRP1 (SRA stem-loop interacting RNA binding protein 1)
- CG46385 (uncharacterized protein)
- Mt2 (Methyltransferase 2)

Identifier: GO:1902369
Synonyms: down regulation of RNA breakdown; down regulation of RNA catabolic process; down regulation of RNA catabolism; down regulation of RNA degradation; down-regulation of RNA breakdown; down-regulation of RNA catabolic process
Parent terms: is a negative regulation of catabolic process; is a negative regulation of RNA metabolic process
Regulates: negatively regulates RNA catabolic process
Child terms with annotated genes: negative regulation of mitochondrial RNA catabolic process (2); RNA stabilization (12); negative regulation of tRNA catabolic process (2); negative regulation of mRNA catabolic process (10)
